Structure: int5L embryonic
Species: Caenorhabditis elegans
Database: Alliance of Genome Resources curated wild-type expression
Description: Intestinal cell of the fifth intestinal ring, left side.
Identifier: WBbt:0004357
Parent terms: is a intestinal cell

Genes expressed here (7):
- nhr-79 (Nuclear hormone receptor family member nhr-79;Nuclear receptor domain-containing protein): (Nematoda Life Stage, in situ reporter) PMID:11997343
- cpr-1 (Gut-specific cysteine proteinase): (Nematoda Life Stage, in situ reporter) PMID:9761670
- F53H8.3 (Major facilitator superfamily (MFS) profile domain-containing protein): (Nematoda Life Stage, in situ reporter) PMID:11997343
- elt-2 (Transcription factor elt-2): (Nematoda Life Stage, in situ reporter) PMID:9659934; (Nematoda Life Stage, immunohistochemistry) PMID:9659934
- rpl-5 (Large ribosomal subunit protein uL18): (Nematoda Life Stage, in situ reporter) PMID:11997343
- srh-2 (G protein-coupled receptor;Serpentine Receptor, class H): (Nematoda Life Stage, immunohistochemistry) PMID:7781887
- cln-3.1 (Battenin): (Nematoda Life Stage, in situ reporter) PMID:16435200
